Signature: Immune_Kong10_544genes_ImmPort_Antimicrobials
Species: Homo sapiens
Database: GeneSigDB
Description: ImmPort genelist of Antimicrobials 40504
Tissue: Immune
Study organism: Human
Platform: N/A
Source paper: PMID 20460173, ImmPortAntimicrobials1

Genes (479):
CD40, ITGAV, S100A11, ACTA1, CCL5, HMOX1, ANXA6, TNFRSF10B, IDO1, IFIH1, TAFA1, SP1, LALBA, FGF2, IFNAR2, APOBEC3F, CCL22, CCL14, S100P, DEFB110, CXCL1, CELA1, CCL3, DEFB1, LYZ,
ADAR, LTA, MAPK14, EED, IRF5, TRIM27, LCN1, CXCL12, CHIT1, ABCC4, IFNA1, FASLG, CCL19, IREB2, HAMP, MASP1, HTN1, MIF, CD4, CCL2, NOX4, IFNG, S100A1, IFNL1, CCL1,
RNASEL, BIRC5, WFDC2, DEFB128, SLPI, OASL, JUN, TNFRSF10A, F2R, CD81, IL2, TKFC, OBP2B, S100A7P3, CCL24, PMP2, LCN2, FABP2, PTGDR, BPIFB4, NOS1, TCF7L2, DEFB126, IRF9, LANCL1,
MAPK8, S100A12, LMBR1L, DEFB103B, AC002094.1, CCL13, DEFA6, NEO1, S100A7A, TFR2, TLR4, DEFB127, HJV, TAFA5, RBP7, IL7R, DEFB130A, CD86, DEFB133, ISG20L2, ARRB1, IFNLR1, TNFSF11, PGLYRP1, VCAM1,
GRN, JAK1, BACH2, CXCL5, CCL17, CXCR6, DEFB106A, ROBO3, PPP4C, BPIFB2, PAEP, NFKBIZ, APOD, XCL2, MMP9, CCL8, APOBEC3H, NFKB1, PLTP, COG8, FGR, TBK1, R3HDML, ACTG1, CXCL3,
FURIN, BPIFA1, CSRP1, AZU1, CCL16, LEAP2, IRF1, TLR7, SLC22A17, RNASE2, SRC, RBP4, NEDD4, PPARG, IL18, HCK, PTK2B, RIGI, SPAG11B, IFNGR1, MSR1, WFIKKN1, CXCL14, PI15, TAFA3,
LCN10, TAFA4, HGF, SPINK5, CXCL11, DEFA1B, TRAF3, OBP2A, NOD1, IL17A, RELA, PRTN3, LBP, IL1A, DUOX2, TRIM22, DEFB135, LTF, TAFA2, TNFSF10, HTR1A, ELAVL1, IL27, PGLYRP3, CCL27,
LCN8, CCL7, SEPTIN7, EPPIN, KLRK1, CCL25, PDGFRA, MAP2K2, S100A9, JAK2, FABP6, APOBEC3G, IL1B, DEFB124, AEN, TLR1, DEFA3, CTSS, PENK, DEFB131A, PML, BECN1, JUND, PGC, PLA2G2A,
B2M, IL4, S100A3, DES, NOX5, CAMP, CXCL9, PRDX1, SOCS3, TLR3, CD8A, TMPRSS6, CXCL13, DDX17, TMSB15A, MX2, PF4V1, STAB2, DEFB113, S100A10, CCL15, ELANE, ACKR2, APOH, SFTPA2,
MAVS, SLC29A3, CTSG, PLAAT4, DEFB105A, LCNL1, DLL4, KLKB1, LPA, AQP9, SERPINA3, PCSK2, IL22, ECD, SOD1, TK2, CXCR1, LIMS1, BPIFB3, ACKR4, CREB1, GNLY, ARG2, SKIC2, GBP2,
CYLD, CXCL16, MX1, OAS1, CD14, MBL2, DEFB129, TCHHL1, HDAC1, DEFB107A, OLR1, IL13, BCL3, LCN9, TRIM5, TPT1, MUC4, SEMG1, TYK2, DEFB4B, VIM, IL12B, CSK, MARCO, S100B,
PI3, ZC3HAV1L, CCL23, UMODL1, TNFSF4, FABP12, PTX3, S100A2, ISG20, LCN12, PDCD1, BPIFB6, COLEC10, S100A13, KCNH2, FABP9, CDH1, ACO1, APOM, PPBP, PTK2, CCL18, PCSK1, A2M, MASP2,
CCL4, BPIFB1, TINAGL1, CXCR4, CCR6, MAP2K1, LEP, IRF3, DCD, ORM1, PF4, DUOX1, GNAI1, MAPK3, PTGDS, CCR7, CXCL8, CXCL6, FABP4, TFRC, DEFB123, KNG1, CCL4L2, SPAG11A, ISG15,
UNC93B1, FGA, IFNB1, CRABP2, ORM2, ZYX, MAPK1, DMBT1, DEFB104B, BST2, SERPIND1, PGLYRP2, S100A6, S100A14, ZC3HAV1, BPI, DEFB136, CCL21, GDF15, PTGS2, STAT3, DEFB116, LRP1, DEFA4, STING1,
LTB4R, LCN15, NDRG1, MAPT, S100Z, VDR, NOS2, SFTPD, DEFB132, TNFAIP3, TLR2, BPIFC, IRF7, IL10, CXCL10, DEFB119, S100G, CYBB, SLC40A1, RNASE7, C8G, CCR1, TGFB1, STAT1, RNASE3,
DEFA5, ILK, PROC, DEFB121, DEFB125, RSAD2, FABP5, RBP1, IL6, CXCL2, RBP5, SOCS1, AHNAK, PGLYRP4, XCL1, LTBP1, PLAU, ADIPOQ, SEMG2, CCL26, EIF2AK2, CCR10, REG3G, IFNAR1, CCR8,
WNT5A, HMGB1, PLSCR1, BPIFA3, CD40LG, CCR4, CCR5, DAXX, LMBR1, NOD2, NLRX1, COLEC12, PPIA, TMSB4X, IFNL2, HTN3, GFAP, BPHL, HFE, CACYBP, TMSB4Y, TNF, CRABP1, AGER, ELN,
PRDX2, DEFB114, APOBEC3C, TXK, GRK2, DEFB108B, LCN6, F2RL1, CLDN4, CCR3, BPIFA2, FCN2, SFTPA1, APOBEC3A, PIK3CG, IKBKE, DEFB134, DEFB115, HLA-B, TANK, DHX58, ANOS1, DEFB118, CCL20, NOX3,
DEFB112, HRG, CTSL, S100A8, DCK, FABP3, CCL3L1, RBP2, CST4, PDYN, TLR8, ALB, CETP, TPM2, MPO, S100A5, IL15, FABP7, CCL11, VEGFA, SLC11A1, TMSB10, S100A16, SYTL1, CCL28,
PDGFRB, CRP, NOX1, S100A7
